# LBP

Organism: Homo sapiens
Source: Harmonizome dataset Pathway Commons Protein-Protein Interactions
Set type: interacting protein
Association: protein-protein associations from low-throughput or high-throughput protein-protein interaction data
Measurement: association by data aggregation

lipopolysaccharide binding protein. The protein encoded by this gene is involved in the acute-phase immunologic response to gram-negative bacterial infections. Gram-negative bacteria contain a glycolipid, lipopolysaccharide (LPS), on their outer cell wall. Together with bactericidal permeability-increasing protein (BPI), the encoded protein binds LPS and interacts with the CD14 receptor, probably playing a role in regulating LPS-dependent monocyte responses. Studies in mice suggest that the encoded protein is necessary for the rapid acute-phase response to LPS but not for the clearance of LPS from circulation. This protein is part of a family of structurally and functionally related proteins, including BPI, plasma cholesteryl ester transfer protein (CETP), and phospholipid transfer protein (PLTP). [provided by RefSeq, Apr 2012] (NCBI Entrez Gene Database, 3929)

Genes (76):
FGA, CFB, ITIH4, C4BPA, ITIH2, RPS21, FGB, C4A, APOE, SPTLC2, TRIM33, APOC3, AMBP, LUM, FTH1, FN1, CAMP, GC, CP, FGG, APOA1, C3, HRG, SAA2, BAG6,
F2, AHSG, PROS1, VTN, APOA4, ALB, CD5L, A1BG, APOA2, APOM, CLU, C4BPB, PYCR3, CBFA2T2, APOC1, HNF4A, TSC22D4, SAA4, PON1, PSMA3, KNG1, C9, SERPINA1, C1R, C1S,
KIAA0753, SMAD3, SETD1A, TRA2A, PLG, KIRREL1, C6, IRF6, BST1, COL6A6, IGHG2, CFH, EPYC, SERPIND1, HSPB1, PRDX4, CD14, HNF1A, ASPM, TTR, APOC2, SHBG, ITIH1, CFHR1, OPTN,
A2M

Link: http://www.ncbi.nlm.nih.gov/gene/3929
